Set: preribosome, large subunit precursor (GO:0030687)
Species: Danio rerio
Database: FishEnrichr library GO Cellular Component 2018
Set type: genes annotated to a Gene Ontology cellular component

Genes (21):
fbxw8, znf593, znf622, rrp15, wdr74, ppan, eif6, las1l, nip7, ftsj3, bop1, rpf1, nsa2, ebna1bp2, noc2l, mak16, wdr12, wdr37, rrs1, rrp1, pes1
